microRNA set: Clec4a2
Species: Mus musculus
Database: miEAA, miRTarBase mature

microRNAs (3):
- mmu-miR-3473c
- mmu-miR-377-3p
- mmu-miR-692
